# sulfation

Organism: Homo sapiens
Source: Gene Ontology annotations
Aspect: biological process
Evidence codes: IBA biological aspect of ancestor; IDA direct assay

The addition of a sulfate group to a molecule.

Genes annotated directly (9):
- SULT1A2 (sulfotransferase family 1A member 2): involved in, IDA PMID:20056724; IDA PMID:23207770; IBA
- SULT1A3 (sulfotransferase family 1A member 3): involved in, IDA PMID:10199779; IDA PMID:20056724; IDA PMID:23207770; IDA PMID:29524394; 1 more
- SULT1C2 (sulfotransferase family 1C member 2): acts upstream of or within, IDA PMID:19548878 | involved in, IDA PMID:10783263; IDA PMID:20056724; IBA
- SULT1E1 (sulfotransferase family 1E member 1): acts upstream of or within, IDA PMID:19548878 | involved in, IDA PMID:20056724; IDA PMID:23207770; IBA
- SULT1B1 (sulfotransferase family 1B member 1): acts upstream of or within, IDA PMID:19548878 | involved in, IDA PMID:20056724; IDA PMID:23207770; IDA PMID:9443824; IBA
- SULT1A1 (sulfotransferase family 1A member 1): acts upstream of or within, IDA PMID:19548878 | involved in, IDA PMID:10199779; IDA PMID:20056724; IDA PMID:23207770; IBA
- SULT2A1 (sulfotransferase family 2A member 1): acts upstream of or within, IDA PMID:19548878 | involved in, IDA PMID:20056724; IDA PMID:23207770; IBA
- SULT1A4 (sulfotransferase family 1A member 4): involved in, IDA PMID:10199779; IDA PMID:29524394; IBA
- SULT1C4 (sulfotransferase family 1C member 4): involved in, IDA PMID:20056724; IDA PMID:23207770; IBA

Genes annotated directly: involved in, IBA (4):
- SULT1C3 (sulfotransferase family 1C member 3)
- SULT2B1 (sulfotransferase family 2B member 1)
- SULT4A1 (sulfotransferase family 4A member 1)
- SULT6B1 (sulfotransferase family 6B member 1)

Further genes annotated to more specific terms (3):
- CHST4 (carbohydrate sulfotransferase 4)
- TPST1 (tyrosylprotein sulfotransferase 1)
- TPST2 (tyrosylprotein sulfotransferase 2)

Identifier: GO:0051923
Synonyms: sulfonation; sulfur addition; sulphation; sulphur addition
Parent terms: is a sulfur compound metabolic process
Child terms with annotated genes: protein sulfation (3)
